Organism: Homo sapiens
Source: Alliance of Genome Resources disease annotations
Evidence codes: IAGP association of genotype and phenotype

Associated genes (1):
- IL10RB (interleukin 10 receptor subunit beta): implicated, IAGP

Disease: inflammatory bowel disease 25
An inflammatory bowel disease characterized by autosomal recessive inheritance that has material basis in homozygous mutation in the IL10RB gene on chromosome 21q22.
Identifier: DOID:0110909
Synonyms: autosomal recessive inflammatory bowel disease 25; early onset autosomal recessive inflammatory bowel disease 25; IBD25
Parent terms: is a inflammatory bowel disease; is a autosomal recessive disease
